Titi monkey adenovirus ECC-2011 pVI
Homo sapiens, Enrichr library Virus-Host PPI P-HIPSTer 2020

Set type: human proteins that interact, or are predicted to interact, with a virus or viral protein
Resource: http://phipster.org/

Genes (19):
- BAG3 (BAG cochaperone 3)
- CDK2 (cyclin dependent kinase 2)
- GRB2 (growth factor receptor bound protein 2)
- H2BC21 (H2B clustered histone 21)
- HSPA4 (heat shock protein family A (Hsp70) member 4)
- HSPA5 (heat shock protein family A (Hsp70) member 5)
- HSPA8 (heat shock protein family A (Hsp70) member 8)
- NPM1 (nucleophosmin 1)
- SFN (stratifin)
- SRC (SRC proto-oncogene, non-receptor tyrosine kinase)
- STAT1 (signal transducer and activator of transcription 1)
- STAT3 (signal transducer and activator of transcription 3)
- TRIB3 (tribbles pseudokinase 3)
- YWHAB (tyrosine 3-monooxygenase/tryptophan 5-monooxygenase activation protein beta)
- YWHAE (tyrosine 3-monooxygenase/tryptophan 5-monooxygenase activation protein epsilon)
- YWHAG (tyrosine 3-monooxygenase/tryptophan 5-monooxygenase activation protein gamma)
- YWHAH (tyrosine 3-monooxygenase/tryptophan 5-monooxygenase activation protein eta)
- YWHAQ (tyrosine 3-monooxygenase/tryptophan 5-monooxygenase activation protein theta)
- YWHAZ (tyrosine 3-monooxygenase/tryptophan 5-monooxygenase activation protein zeta)
